Transcription factor: ZFP82 (ZFP82 zinc finger protein)
Species: Homo sapiens
Database: ChEA3 tissue library, circulatory
Content: genes co-expressed with the factor in samples of this tissue

Co-expressed genes (300):
ZNF383 ZNF611 ZNF506 PIAS2 GABPB2 ZNF793 C5AR2 FAM227A ZNF566 TTC39B ZNF568 HLA-DQA1 KIF6 PTBP2 MTO1 CATSPER2 SAG ZNF891 ZNF829 DMAC2L ZNF493 ZNF382 FAM221A ZNF546 SPN
AP4S1 SRGAP3 ZNF37BP SLC35A3 HCAR1 ZNF224 KIN MCF2L2 ZNF844 MGAT4C SLC35E3 AGO3 ZNF780A ZNF440 ZNF788P SLC27A5 ZNF736 WHAMMP3 IYD BBIP1 TCF23 SLC14A2 POLK QTMAN ZNF674
ZBTB25 RP11-33B1.1 SPIB ADGRF1 ZNF527 ZNF347 ZNF555 C4orf36 THAP6 ZNF665 ZNF431 SH2D3A ARIH1 MDM4 PAPOLG KIR3DX1 SLC25A16 MLANA SLC24A4 WFDC1 CCDC30 CA5B ZBTB20 HYCC2 ASB3
ZNF264 TNRC6B DNAL1 THAP5 ASPA ZNF345 ZNF554 SEC14L5 CDKL5 CARF INO80D TSPAN10 HELB KRABD5 CTC-281F24.3 RHD ZNF774 ZNF766 SAR1B OPRD1 CSMD3 WDR31 ZNF273 GK5 PRDM7
METTL21A RNASEH2B GPR155 METTL8 CCDC7 NANOG ZNF708 ZNF430 ZNF652 ATXN3 ZNF283 RPS6KA5 ZNF548 ZNF43 ZKSCAN3 CD226 SPIRE2 ZNF556 ZNF483 SCAI CTCFL ZNF529 ZNF667 SCAND2P GLB1L3
SFT2D2 FOXL2NB CASP8 GPLD1 STK3 GRAMD4P3 PDE6A INPP5B CFAP74 RP11-386I23.1 TRIM52 GPATCH2L SUZ12P1 ANXA13 SLC71A3P ZNF320 RP11-307A17.2 EYS PUS7L ACAP1 MRPS17P1 ZNF850 GTF2IRD2 ZNF875 FRRS1L
ZNF660 ZFP14 ADCY2 MAGI2 FBXL20 DLEU1 TRMT9B PGBD4 ZNF765 NPFFR1 MRPL42 RO60 ARL17B KLHL33 DENND1B ZNF626 IL15 ZNF8 RP11-226E21.4 PCBD2 ZNF101 ZNF141 DPH6 ZNF675 UBE3D
TMEM236 BCLAF3 ZNF33A CYP4F8 CFAP97D1 TMEM213 SLFN12L ALG13 SMAD4 CCDC66 GPR82 OPRM1 SGK3 RC3H1 TCEANC ARHGAP15 TEX9 ZC3H12D GREB1 KLRD1 CYP27C1 ZNF791 CTD-2311M21.2 C3orf62 OMG
TMEM67 HACE1 TUT4 SPOPL MAF FBXL4 N4BP2L2 ZNF562 C12orf76 PHC3 DCUN1D1 ZDHHC15 LYRM7 DISP2 FBXO48 CLEC7A ACSBG1 PRRG4 CTD-2554C21.2 RP11-111M22.2 ZBTB10 MTX3 CNOT2 C2orf92 AL023806.1
FGD2 TYW5 SULT1C2 MMS22L ZNF136 RNF125 EFCAB6 INTS6 RBPJ RORA RP11-455G16.1 CHRNA7 PCDHA4 ZBTB37 RGMA KANSL1L CD38 SLC9A4 BRWD1 ADGRG2 RP11-153I24.5 NWD1 UBE2W SCIN BRAF
AS3MT TMEM161B PRSS27 KCNV1 SSTR2 LRRC37BP1 METTL6 DDHD1 PTGR2 PATL2 SMAD2 GSAP NRDE2 ELF2 ZNF713 DBT FOXP1 TOGARAM2 CAMK1D CTD-2026D20.3 NHLRC3 SPATA6L PLEKHA5 ZNF439 DSC2
ALG11 CTD-2245F17.3 TAS2R30 LHFPL5 TERF1 SLC28A2 PLA2G12A EPS15 PDE4C TRIM13 ZBTB44 ZNF518A ACSM2B FER1L5 ARID2 SYCP3 SLCO2B1 ZNF714 IKZF3 RP11-153M7.3 ODF2L RASEF ZNF37A LCOR CYP4V2
